Organism: Mus musculus
Source: Alliance of Genome Resources curated wild-type expression
Aspect: anatomical structure

Genes expressed here (8):
- Adgre1 (adhesion G protein-coupled receptor E1): (TS28, immunohistochemistry) PMID:8182339
- Des (desmin): (TS28, immunohistochemistry) PMID:18474940
- Ifngr1 (interferon gamma receptor 1): (TS28, RNA in situ) PMID:8182339; (TS28, immunohistochemistry) PMID:8182339
- Mmp2 (matrix metallopeptidase 2): (TS28, RNA in situ) PMID:10090151
- Olr1 (oxidized low density lipoprotein (lectin-like) receptor 1): (TS28, immunohistochemistry) PMID:18474940; (TS28, RNA in situ) PMID:18474940; 1 more
- Ptprc (protein tyrosine phosphatase receptor type C): (TS28, immunohistochemistry) PMID:8182339
- Sparc (secreted acidic cysteine rich glycoprotein): (TS28, immunohistochemistry) PMID:40544540
- Spp1 (secreted phosphoprotein 1): (TS28, immunohistochemistry) PMID:40544540

Structure: placenta metrial gland
Identifier: EMAPA:36971
Parent terms: part of placenta
